# stratum periventriculare

Organism: Danio rerio
Source: FishEnrichr library Anatomy GeneRIF Predicted zscore
Set type: genes predicted for the term from their co-expression with genes already linked to it

Genes (38):
- anos1a (anosmin 1a)
- appb (amyloid beta precursor protein b)
- asic2 (acid sensing ion channel subunit 2)
- asic4a (acid sensing ion channel subunit family member 4a)
- atp6v1h (ATPase H+ transporting V1 subunit H)
- b3glcta (beta 3-glucosyltransferase a)
- cnr1 (cannabinoid receptor 1)
- ctnnb1 (catenin beta 1)
- cyp21a2 (cytochrome P450 family 21 subfamily A member 2)
- dpysl3 (dihydropyrimidinase like 3)
- draxina (dorsal inhibitory axon guidance protein a)
- elovl4a (ELOVL fatty acid elongase 4a)
- emx3 (empty spiracles homeobox 3)
- fgf1a (fibroblast growth factor 1a)
- fgfrl1b (fibroblast growth factor receptor like 1b)
- hsp70.3 (heat shock cognate 70-kd protein, tandem duplicate 3)
- id4 (inhibitor of DNA binding 4)
- l1camb (L1 cell adhesion molecule, paralog b)
- lmx1bb (LIM homeobox transcription factor 1, beta b)
- mapk1 (mitogen-activated protein kinase 1)
- mul2 (mitochondrial E3 ubiquitin protein ligase 2)
- myripb (myosin VIIA and Rab interacting protein b)
- nav3 (neuron navigator 3)
- ntrk3a (neurotrophic tyrosine kinase, receptor, type 3a)
- pax3b (paired box 3b)
- pcdh15a (protocadherin-related 15a)
- pcdh19 (protocadherin 19)
- prkcz (protein kinase C, zeta)
- pth4 (parathyroid hormone 4)
- rxfp1 (relaxin family peptide receptor 1)
- sim1a (SIM bHLH transcription factor 1a)
- slit1a (slit homolog 1a (Drosophila))
- spred2b (sprouty related EVH1 domain containing 2b)
- tcf7l2 (transcription factor 7 like 2)
- tet3 (tet methylcytosine dioxygenase 3)
- tnksb (tankyrase, TRF1-interacting ankyrin-related ADP-ribose polymerase b)
- vgll4a (vestigial-like family member 4a)
- zic1 (zic family member 1 (odd-paired homolog, Drosophila))
